# renal system

Organism: Danio rerio
Source: Alliance of Genome Resources curated wild-type expression
Aspect: zebrafish anatomy
Further genes annotated only to more specific terms: 2040

System that removes and collects metabolic waste from the blood while maintaining ion homeostasis.

Genes expressed here (22):
- atp1b1a (ATPase Na+/K+ transporting subunit beta 1a): (Segmentation:14-19 somites, RNA in situ)
- cfl1 (cofilin 1): (Larval:Protruding-mouth, RNA in situ)
- cldn3c (claudin 3c): (Segmentation:14-19 somites, RNA in situ); (Hatching:Long-pec, RNA in situ); 1 more
- eef1a1l1 (eukaryotic translation elongation factor 1 alpha 1, like 1): (Larval:Protruding-mouth, RNA in situ)
- hnrnpaba (heterogeneous nuclear ribonucleoprotein A/Ba): (Larval:Protruding-mouth, RNA in situ)
- icn (ictacalcin): (Adult, RT-PCR) PMID:18275604
- icn2 (ictacalcin 2): (Adult, RT-PCR) PMID:18275604
- khdrbs1a (KH RNA binding domain containing, signal transduction associated 1a): (Pharyngula:Prim-25, RNA in situ)
- ncs1a (neuronal calcium sensor 1a): (Hatching:Long-pec, RNA in situ) PMID:15898063
- s100a1 (S100 calcium binding protein A1): (Adult, RT-PCR) PMID:18275604
- s100a10a (S100 calcium binding protein A10a): (Adult, RT-PCR) PMID:18275604
- s100b (S100 calcium binding protein, beta (neural)): (Adult, RT-PCR) PMID:18275604
- s100s (S100 calcium binding protein S): (Adult, RT-PCR) PMID:18275604
- s100t (S100 calcium binding protein T): (Adult, RT-PCR) PMID:18275604
- s100z (S100 calcium binding protein Z): (Adult, RT-PCR) PMID:18275604
- tfa (transferrin-a): (Larval:Day 4, RNA in situ) PMID:28982700
- ugt1a1 (UDP glucuronosyltransferase 1 family, polypeptide A1): (Larval:Day 4, RNA in situ) PMID:28982700
- ugt1ab (UDP glucuronosyltransferase 1 family a, b): (Larval:Day 4, RNA in situ) PMID:28982700
- wt1a (WT1 transcription factor a): (Larval:Protruding-mouth, RNA in situ) PMID:32357958
- wu:fb39a06 (wu:fb39a06): (Larval:Protruding-mouth, RNA in situ)
- wu:fb81g07: (Pharyngula:Prim-25, RNA in situ); (Pharyngula:Prim-5, RNA in situ); 1 more
- wu:fc23b05 (wu:fc23b05): (Segmentation:20-25 somites, RNA in situ); (Larval:Day 5, RNA in situ); 3 more

Identifier: ZFA:0000163
Parent terms: is a anatomical system
Child terms with annotated genes: pronephros (1014); kidney (1201); mesonephric duct (3); podocyte (19)
